GO term: regulation of endothelial cell proliferation
Species: Bos taurus
Database: Gene Ontology annotations
Description: Any process that modulates the frequency, rate, or extent of endothelial cell proliferation.
Identifier: GO:0001936
Parent terms: is a regulation of epithelial cell proliferation
Regulates: regulates endothelial cell proliferation
Child terms with annotated genes: negative regulation of endothelial cell proliferation (21); positive regulation of endothelial cell proliferation (43); regulation of blood vessel endothelial cell proliferation involved in sprouting angiogenesis (10); regulation of vascular endothelial cell proliferation (10)
Aspect: biological process
Evidence codes: IEA electronic annotation; ISS sequence or structural similarity

Genes annotated directly (3):
- LEP (leptin): involved in, IEA; ISS
- TEK (TEK receptor tyrosine kinase): involved in, IEA
- KDR (kinase insert domain receptor): involved in, IEA

Further genes annotated to more specific terms (61):
ACVRL1 ADAM17 AGGF1 AGTR1 AKT1 ALOX5 ANG APLN APOE APOH ATP5F1A ATP5IF1 BMP4 BMP6 CAV1 CAV2 CCL11 CCL2 CCL26 CCR3 CNMD EMC10 F3 FGF2 FGFBP1
FLT1 GATA2 GDF2 GHRL HMGB2 HMOX1 HTR2B IL10 ITGA4 JCAD KRIT1 MMRN2 MYDGF NGFR NUS1 PDPK1 PIK3CD PLCG1 PLXNB3 PPP1R16B PRKCA PRKD1 PRKD2 PTPRM SCG2
SIRT1 SIRT6 SP1 SULF1 SYNJ2BP TGFBR1 THBS1 VASH1 VEGFA WNT5A ZNF580
